Coffin-Siris syndrome 6
Homo sapiens, GenCC gene-disease validity submissions

Identifier: MONDO:0033492

Genes (1):
- ARID2 (AT-rich interaction domain 2): strong (autosomal dominant, Labcorp Genetics (formerly Invitae)) PMID:25299188 PMID:26238514; strong (autosomal dominant, G2P) PMID:28124119 PMID:36756859; strong (autosomal dominant, PanelApp Australia) PMID:26238514 PMID:30838730
